septin ring
Candida albicans SC5314, Gene Ontology annotations

A tight ring-shaped structure that forms in the division plane at the site of cytokinesis; composed of members of the conserved family of filament-forming proteins called septins as well as septin-associated proteins. This type of septin structure is observed at the bud neck of budding fungal cells, at the site of cell division in animal cells, at the junction between the mother cell and a pseudohyphal projection, and also within hyphae of filamentous fungi at sites where a septum will form.

Identifier: GO:0005940
Parent terms: is a septin cytoskeleton; part of cytoskeleton; part of cell cortex
Child terms with annotated genes: cellular bud neck septin ring (4); hyphal septin ring (2); prospore septin ring (1); mating projection septin ring (1); medial cortex septin ring (3)
Aspect: cellular component
Evidence codes: IBA biological aspect of ancestor; IDA direct assay; IEA electronic annotation; IPI physical interaction; ISS sequence or structural similarity

Genes annotated directly (11):
- SPR3 (septin): is active in, IBA
- CDC12 (septin): located in, IDA PMID:12181342; IDA PMID:16002645; IDA PMID:15449307; IPI with CGD:CAL0001190, CGD:CAL0000463, CGD:CAL0000744, CGD:CAL0000214 PMID:15449307; 1 more | is active in, IBA
- HSL1 (protein kinase): located in, IDA PMID:15659158
- SMT3 (SUMO family protein): located in, IDA PMID:15277521 | is active in, IBA
- GIN4 (protein kinase): located in, IDA PMID:27231094; IDA PMID:14769857
- CDC10 (septin): located in, IPI with CGD:CAL0000463, CGD:CAL0001190, CGD:CAL0000744, CGD:CAL0001344 PMID:15449307; IDA PMID:12181342; IDA PMID:15248158; IDA PMID:16002645; 2 more | is active in, IBA
- SPR28 (Spr28p): is active in, IBA
- CDC3 (septin): located in, IDA PMID:12181342; IDA PMID:11694587; IDA PMID:15449307; IPI with CGD:CAL0001344, CGD:CAL0000744, CGD:CAL0000214, CGD:CAL0000463 PMID:15449307; 1 more | is active in, IBA
- CDC11 (septin): located in, IDA PMID:15659158; IDA PMID:15449307; IPI with CGD:CAL0000463, CGD:CAL0001344, CGD:CAL0001190, CGD:CAL0000214 PMID:15449307 | is active in, IBA
- SEP7 (septin): located in, IDA PMID:15449307; IPI with CGD:CAL0001344, CGD:CAL0000744, CGD:CAL0001190, CGD:CAL0000214 PMID:15449307 | is active in, IBA
- INT1 (Int1p): colocalizes with, IDA PMID:29396461 | located in, IDA PMID:11694587; IDA PMID:16178371

Further genes annotated to more specific terms (1):
NAP1
